Organism: Sus scrofa
Source: Gene Ontology annotations
Aspect: cellular component
Evidence codes: IBA biological aspect of ancestor; IEA electronic annotation

Genes annotated directly (5):
- CD79A (CD79a molecule): part of, IBA; IEA
- CD79B (CD79b molecule): part of, IBA; IEA
- LIME1 (Lck interacting transmembrane adaptor 1): part of, IBA; IEA
- SYK (spleen associated tyrosine kinase): part of, IEA
- TMIGD2 (transmembrane and immunoglobulin domain containing 2): part of, IBA

GO term: B cell receptor complex
An immunoglobulin complex that is present in the plasma membrane of B cells and that in its canonical form is composed of two identical immunoglobulin heavy chains and two identical immunoglobulin light chains and a signaling subunit, a heterodimer of the Ig-alpha and Ig-beta proteins.
Identifier: GO:0019815
Synonyms: B lymphocyte receptor complex; B-cell receptor complex; B-lymphocyte receptor complex; BCR complex; immunoglobulin complex, membrane bound
Parent terms: is a immunoglobulin complex; is a plasma membrane signaling receptor complex
Child terms with annotated genes: IgM B cell receptor complex (2)
